Ankylosis
Homo sapiens, DisGeNET, all sources

UMLS: C0003090
Class: Pathologic Function

Score 0.3 or more (1):
- FGFR2 (fibroblast growth factor receptor 2)

Score 0.1 to 0.3 (13):
- GNAI3 (G protein subunit alpha i3)
- GNAS (GNAS complex locus)
- LMNA (lamin A/C)
- NONO (non-POU domain containing octamer binding)
- TNFRSF11B (TNF receptor superfamily member 11b)
- ENPP1 (ectonucleotide pyrophosphatase/phosphodiesterase 1)
- PLCB4 (phospholipase C beta 4)
- PQBP1 (polyglutamine binding protein 1)
- ZMPSTE24 (zinc metallopeptidase STE24)
- MBTPS2 (membrane bound transcription factor peptidase, site 2)
- ADGRG6 (adhesion G protein-coupled receptor G6)
- PERP (p53 apoptosis effector related to PMP22)
- TRPV3 (transient receptor potential cation channel subfamily V member 3)

Score below 0.1, mostly text-mined (1):
- NOG (noggin)
